Compound: PD183322
Species: Homo sapiens
Database: Probes & Drugs

Targets (4):
- PARP1 (poly(ADP-ribose) polymerase 1): cellular pActivity 5.38
- PARP2 (poly(ADP-ribose) polymerase 2): biochemical pActivity 5.81
- TNKS (tankyrase): biochemical pActivity 6.32
- TNKS2 (tankyrase 2): cellular pActivity 5.99
